Organism: Rattus norvegicus
Source: miEAA, GO Annotations indirect mature

microRNAs (2):
- rno-miR-106b-5p
- rno-miR-93-5p

microRNA set: sister chromatid biorientation (GO:0031134)
